MAFK ES-E14 mm9
Mus musculus, Enrichr library ENCODE TF ChIP-seq 2015

Set type: target genes near binding peaks of a transcription factor in ChIP experiments
Resource: http://genome.ucsc.edu/ENCODE/downloads.html

Genes (1431):
Irf2bp2, Actr10, Fsd2, Gng3, Mir34c, Snora43, BC021614, Nodal, Acyp2, Tom1l2, Yars1, Slc22a4, Hoatz, Urm1, Trim25, 1600020E01Rik, Mpc1, Bms1, Selenop, Armcx5, Angptl6, Cyp7b1, Lyg1, Tmem209, Haus3,
Mrc1, Rnf125, Pkn3, Mamstr, Psmd7, Tnfrsf10b, Oser1, Ascl2, Gm19689, Tlcd1, Gstm4, Scrn3, Etv3, Necab1, 4933425B07Rik, Atp6ap1, Zbtb6, Gsc, Nup210l, Flot1, Mir704, Glyctk, Aldoa, Arhgap22, Cxcl10,
Psmc3, Adss1, Card19, 2900026A02Rik, Snord17, Syt2, Katnal1, Zfp280c, Zfp870, Tob2, Ang, Rab2b, Sox8, Midn, Ptcd3, Pram1, Siae, Prpsap1, Mdm2, Slc18a1, Srrt, Ing4, Aars1, Trit1, Mir106b,
Hsd17b2, Chuk, Pmm1, Rab13, Efna5, Tsnax, Uhrf2, 2610507I01Rik, Gpr25, Mccc1, Ank3, Lrrc25, Med11, Dnai1, Them6, Gm5148, 4930555B11Rik, Tial1, Etfdh, Gldnos, Wapl, Naca, Dbf4, Platr22, Amph,
Mir199a-2, Angpt1, Pold2, Cd1d1, Gm2a, Clvs2, Ppp4r1, Zfp473, Mrpl30, Gm6644, Neurog1, Kcnq1ot1, Epc1, Hspe1, Psmd3, 2300009A05Rik, A130010J15Rik, Tmem11, Mir5103, Pla2g6, Psmd11, Nhsl1, Numbl, Me1, Uchl1,
Commd8, Vmn1r18, Hecw2, Tmc1, Peg3, Hspb8, Canx, Ksr1, Nt5dc1, Ccdc88c, Tcf7l1, Ppp6r2, Gtf2i, Polr2c, Rmp24, Zfp809, Dennd6a, Prdx1, Casp4, Zfp36, Zfp267, Bscl2, Bcl2l11, Tmem256, Gin1,
Shc1, Gstp1, Tmc7, Znhit3, Rnf121, Chodl, Tedc2, Ercc1, Prmt5, Gnpda1, Zfp217, Gadd45a, Zfp169, Snord1a, Lrrc52, Rrp36, Ppp6r3, Ppm1f, Srsf2, Lrp1b, Mrpl17, Rasip1, Rtel1, Ugt1a5, 4933439C10Rik,
Mfsd11, Trim35, Rnf224, Slc40a1, Dync1h1, Marchf6, Phf21b, Atp5f1a, Mbd3, Sgk3, Mmadhc, Mir1956, Chpf2, Ndufa5, Snx13, Mir335, Agbl5, 4931440P22Rik, Adnp2, Gm5535, Ftsj3, Serf1, Hps5, Eif3d, Mmp9,
Dazap2, Mdn1, Ctnna3, Slc10a4-ps, Zfp771, Prob1, B230208H11Rik, Lrrc28, Alg13, Npr3, Tiparp, Tbl1x, Nek9, Fam13a, Nudt1, Mtbp, Lpin1, Ube2dnl1, Fer, Ooep, Rev1, Mrpl13, Zswim7, Dll1, Slc39a4,
Psmg2, H3c6, Med19, Ubqln2, Kifc1, 1700028I16Rik, Mapk15, Pisd-ps3, Mir34b, Pdcd5, Setd3, Gtf2a1, A330041J22Rik, Sytl1, Esrp2, Nrxn2, Ct55, Celsr3, Pdhb, Cab39l, C1qtnf1, Cd52, Ttc19, Sacm1l, Reep3,
Ass1, Snhg16, Snord1c, Cnot2, Bdp1, 2210408F21Rik, Eme1, Klhl34, Dnah6, Npas4, Rufy3, Lin52, S100pbp, Pcyt1a, Zfp516, Uts2r, Usp10, Pepd, Csn1s2a, Gpx2, Ddx5, Kcnh3, Clp1, Srrm2, Hspa12a,
Vcp, Fabp3, Chchd5, Cirsr, Bend6, Ankrd48, Cdh7, Vps13a, Lamtor4, Ubl3, Btbd19, Atp1b1, Vmo1, Ntmt1, D130017N08Rik, Idh2, 4930540M03Rik, Zfp112, Dnajc2, Htatip2, Tmem102, Or5af2, Wbp4, M6pr, Hs3st2,
Rtn4rl2, Epdr1, Mtpap, Trim41, Cxcl5, BB557941, Ybx1, Uba3, Or13p3, Cbr3, Slc43a1, Gstp2, Cetn4, Sec24c, Or1f19, Agfg1, Sp3, Slc25a30, Plcd3, Smo, Cdc25a, Acadl, Zkscan17, Smarcd1, Cacna1a,
Brd2, Rab30, Aox1, Zfp703, Poln, Slco4a1, Fgfbp1, Clasp1, Otulinl, Ddhd2, Tcaim, Ang2, Cdk16, Mki67, Impact, Lyplal1, Hrc, Polr3e, Or52ab7, Mir148a, Cep15, A830052D11Rik, Slc2a7, Csn3, Cyb5a,
Snord8, Tpd52l2, A930003A15Rik, E130102H24Rik, Timcc, AI747448, Akr1a1, Tmed1, Wdfy3, Pex13, Wdr62, Btbd9, Cox18, Rpl14, Zfat, Mt3, Blvrb, Acot3, Phf8l, Sh2d7, Myof, Foxd3, Hes1, Or52u1, Rad51c,
Setbp1, Pnpla8, Sh2d5, Galnt4, Tmem40, AI854517, Poc1a, Eloc, Ubqln1, Cdca5, Szrd1, Casp8ap2, Ascc3, Smarcc2, Mcts1, Nlrp3, Mir149, Psmc5, Zbtb5, Zdhhc5, Dpp7, Ms4a10, Sval1, Tram1, Poc1b,
Or5j3, Kansl2, Cited2, Stx12, Spmap2, Atg2b, Ccdc9b, Gsr, Atf1, Clic5, Zfp560, Vps13b, Nsrp1, G3bp1, Gas2l3, Gclm, Gm15412, 5730416F02Rik, Slc30a1, Gtf2h2, Rere, Krt42, Tnpo2, Bin1, Tsnaxip1,
Keap1, Mir423, Gdi2, Slc16a6, Spg11, Ccdc126, Ly96, Smad7, Rab40c, Pak2, Palm, Tnrc18, Ankrd28, Tm2d3, Tigd4, Utp4, Psmd5, Gprasp1, Tnp2, H3c11, Zfand5, Acaa1a, E2f6, P2ry13, Tmed2,
Akr1b1, Mtmr4, Parp16, Aco2, Gnai2, Mkln1os, Snx10, Or5b104, Pigs, Slu7, Pcbp1, Slc34a3, Nudt6, Setd1a, Setdb2, Fiz1, Spa17, Prpf19, Fabp7, 1500009L16Rik, Fads2, Arsg, Hacd3, Ky, Calm2,
Mepce, Nefm, Csdc2, Dpagt1, Tex26, Lamp2, Cry2, Ubr4, Cltc, Xrcc5, Csf1r, Cd151, Tspyl5, Acad11, Fubp3, Pld2, Slc39a13, Mybl1, Tmem87b, Tex14, Srp19, Vangl1, Mkln1, Ctsd, Tmc6,
Piwil4, Vmn1r39, Mir5098, Snrnp48, Zfpl1, Chtf8, Morc1, Panx2, Nat8f5, 4932441J04Rik, Tll1, Rtn3, Gadd45g, Ewsr1, Lpar1, Efhd2, Eva1b, Plaa, Plekhg2, Tpt1, Wdr91, Phldb3, Ghitm, Slc3a2, Icosl,
Kpna1, Dpm3, Cerox1, Nfe2l2, Gm20753, Ang6, Stmn2, Dhrs7, Renbp, Slc25a51, Zbtb7b, Bcar1, Gatb, Acp7, Idnk, Fbxo5, Snhg1, Patj, Mir101c, Ppig, Brca1, 4833420G17Rik, Steep1, Mafg, Psma6,
Smarcc1, Or8g18, Tcf4, Trim54, Cd276, Fosl1, Capstert, Fbxo2, Clk3, Dnm3os, Sfxn5, Uba5, Rheb, Phax, Park7, Tomm40l, Srgn, Ing1, Phf5a, Ppip5k2, Cd209b, Mief1, Star, Hspb3, Fbxo30,
Arhgef12, Eras, 4930407I10Rik, Loxl3, 4930548G14Rik, Pfkl, Gm10389, Fpgs, Cdc26, Aftph, 1700003M07Rik, Tmem37, Nrdc, Ercc4, Zfp78, Mir181a-2, Csnk2a1, Mynn, Dhx35, Rom1, Gabarapl1, Dync2h1, Ssc4d, Hexim2, H3c13,
Virma, Tex19.1, Pkd2, Kmo, Rab7b, Capns2, Spats2, Mageb16, Cep55, Slc43a2, Prdx2, Tox4, Ddit4l, Or5c1, Rec114, Mt2, Ufl1, 1700125G22Rik, Irx6, Etv1, Sprr1a, Blmh, Grb10, Rtca, Faf1,
Abhd14b, Nynrin, Ostf1, Trex1, Gm6034, Vat1, Ctdsp1, Smim20, Tubb5, Ftl1, Zfp418, Snai3, Rgcc, Ppp2r2c, Tnpo1, Pithd1, Rubcn, Mir760, Zbtb7a, Il6, Tmtc1, Cbx6, Gm5113, Mir181b-2, Pikfyve,
Ccdc77, Zscan21, Srp14, Hapstr1, Uba2, Mettl8, Afg2a, Slc12a8, Zfp143, Pon3, 4931408D14Rik, Gm13889, Bnip3, Nlrp4a, Ift43, Manf, Nbr1, Atrnl1, Dstn, Eml4, Pgrmc1, H2-T22, Coro1c, Atoh1, Snrpc,
Kcna1, Rnf32, Arl14epl, Nt5c1a, Cd164, Fos, Uqcc5, Ubb, Serpinb6d, Pfn2, Rfx3, Asb15, Mrpl55, Vps50, Acbd4, 4930511M06Rik, Btc, Gskip, Ilf2, Rps14, Itfg2, Msh6, Rbp1, Zfp407, Ubc,
Kdm4d, Cyp1a2, 4833417C18Rik, Gm19897, Kcnj12, Scpep1, Ssbp3, Aard, Sv2b, Fam219a, Gm20754, Homer1, Myl6b, Ranbp10, 1700101I11Rik, Taf7, 9330111N05Rik, Blcap, Tmem231, Nqo1, Dleu2, A630089N07Rik, Napa, Tmem126a, Tmem154,
Pisd-ps1, Armc7, Etv5, Plscr3, Daxx, Tmt1a, Nms, Ube2f, Psmb3, Rhbdd3, Lancl1, Igf1, Eif4e, Psmc2, Ankk1, Slc9a1, Klc1, Pcgf6, Lrrc17, Rock2, Stk40, Usp14, Mir5122, 1700067G17Rik, Ptpn3,
Serpina3h, Snrnp70, Pcyox1l, Zbtb37, Mlh3, Cox20, Trpc2, 4930470H14Rik, Cks1b, Usp29, Sltm, Slc2a9, Platr9, Prr23a4, Aoc3, Hexim1, Lsp1, Mnt, Sec61b, C1qa, Nlrp4f, Knl1, Fntb, Map4k4, Ube4a,
AI414108, Acp2, Gpx4, Ssr3, Or52d1, Socs3, Pxmp4, Hsd3b7, Sufu, Ttc23, Acp5, H2bc14, Drc7, Primpol, Vps29, Tprg1l, Krt8, Atpaf1, Nek8, Smkr1-ps, Platr10, Polr1a, Tmem54, Pir, Gstt2,
Twf2, Sesn3, Sds, Mir22hg, Cdk19, Prdm1, Rbm27, Ulk1, Mrps18b, Ankrd55, Nploc4, 1700031P21Rik, Aldh9a1, D630033O11Rik, Upp1, Dhrs3, Ei24, Mfsd6l, Gjb2, E130215H24Rik, Ptov1, Crlf2, Rmnd1, Ryr1, Tspan9,
A530006G24Rik, Kdm5a, Mfap5, Ywhag, Sqstm1, Ssmem1, Zwint, Epb41, Txlnb, Actb, Tfdp1, Ccr10, Tmem167, Dner, Psmc1, Pgpep1, Mir3074-2, Spry4, Narf, Psmd14, Slc6a6, Casp3, Atg2a, Nanp, 2310068J16Rik,
Cxcr4, BC051226, Toporsl, Zfp869, Gtpbp1, Cdh5, Scml4, Lrrfip2, Slc25a38, Shmt1, Cryba2, Vim, Nup50, Rnase4, Ldhb, Asf1a, Btf3l4, Gm13483, Twist1, Npm3, Rreb1, H2bc18, Mcf2, D030040B21Rik, Srrm1,
Lrrc4, Prdx6, Gm4278, Olfm2, Cwc15, Aspscr1, Zfp524, Tex19.2, Mir3968, Akirin2, Haspin, Tbk1, Akap12, Ddx27, H2-T10, Zfp770, Zfp566, Zswim4, Pramel6, Dock9, Ipcef1, Anxa7, Tia1, Mir24-2, Aprt,
Eif5a, 2900097C17RIK, Abhd14a, Npcd, Rad23a, Tdrd9, Or4d1, A230070E04Rik, Cemip, Abcf3, Bvht, Tmem79, Parp1, Myd88, Ppp1r10, Arrb2, Nupr1, Hivep1, B930059L03Rik, Xpot, Prkag3, Vmn1r33, Yju2b, Zfp219, Dynlt4,
1700001G11Rik, Zfp592, Mccc1os, Lrp2bp, Mir93, Resf1, Psmb6, Psap, Dnai7, Sec24d, 4930592I03Rik, Pf4, Npm3-ps1, Vcf2, 1500012K07Rik, Ctnnd1, Lars1, Efcab10, Mrpl24, Aggf1, Dop1b, Exoc4, Mgat4c, Gpc5, Adrm1,
Zfp93, Mir22, Retsat, Ect2, Lgr4, Mllt11, Ptx3, Ttll8, Tuba3a, Rn45s, Whamm, Plxdc1, Ino80, Cdc42ep3, Acp6, Nek7, Magoh, Cidec, Cc2d1b, Gas5, Shkbp1, Polg, Slc11a1, Gmnc, Defb8,
Kcnk16, Rps29, Capn8, Mcm5, Tnnc2, Treml4, S100a10, C920006O11Rik, Prps1l1, Prpf4, Dennd2c, Rasgrp3, Cfdp1, Rad9b, Msn, Gaa, Dmc1, Alkbh2, Alkbh5, Ankrd23, Gm15760, Cox16, Cenpu, Fbxo31, Layn,
Mir25, Miat, Ankle1, Psma1, Lrtm1, Pxt1, Gm4013, Tbc1d23, Gm128, Prr7, Srrm4os, Tomm20, Sumo3, Psmd12, Trpm4, Akap7, 1700064J06Rik, Vpreb1a, Gja1, Fam168a, Fgl2, Tbcd, Tex2, Tead1, Fam107b,
Nol10, Art1, Nol11, Zer1, Hgs, Spp1, Ehbp1, Rex1bd, Pgrmc2, Cldn11, Ccdc174, Rgs7bp, Zfp759, Gapdh, Cep95, Ceacam18, Brms1l, Slc25a4, Tspan12, Zbtb8a, Rs1, Mir1981, Tfe3, Dis3l, Txn1,
Kctd11, Smg5, Trappc3, Elmod3, Ctdp1, Col16a1, Susd2, Ier3, Psme4, Mpp4, Gm13580, Ntrn4it1, Etfrf1, Eno1, Scarletltr, Zmynd8, C1qb, Slc25a40, Tubb4b, Mir27a, AI463170, Mxd3, Irf2bp1, Pramel12, Mrpl4,
Mocos, Spta1, Mir23a, Chd4, Lamc1, Slc7a9, Fbxo44, Sulf2, Bicdl1, Rb1cc1, Eml3, Kif1a, Ahr, Snx32, Rps20, Sco1, Ankzf1, Tomm5, Shfl, C230035I16Rik, Spata45, Vaultrc5, Kat8, Zfp146, Hnrnpf,
Arl14, Frg1, Naa30, Arsj, Zfp788, Cdkn1c, Thra, Spdyaos, Abhd2, MLL2, Tacc2, Aff1, Pla2g10, Mir1894, Txnl1, Tmem243, 1700034H15Rik, Dynll1, Stam2, C1qtnf6, Sox10, Ptprn, Pmf1, 1700123O21Rik, Rangap1,
4930579G24Rik, Ccdc121, Mitd1, Idh1, Tjp2, Papolb, Cpxm1, Fis1, Smug1, Macrod1, Ap1m1, Gm10787, Pafah2, Acsm1, Slitrk1, Chd9, A4galt, Lgals12, Clpx, Cts7, Dgat2l6, Alg2, Adprm, Btn1a1, Psmd1,
Pdzrn4, Hp1bp3, Lrrc2, Leng8, Dnajb9, Slc48a1, Masp2, H4c8, Gm10549, Mir214, Kdm6a, Srxn1, Herpud2, Kcnc3, Myh14, Ptch1, Ensa, Zfp300, Mapk8ip2, Vdac1, 1700030O20Rik, Birc6, Hes7, P2ry12, Zcwpw1,
Snord1b, BC055111, Gm16445, Cep120, 9530026F06Rik, Fgd4, Ap2m1, Myc, Nol3, Lrrc61, Dok3, Crls1, Wscd1, Metrnl, Fam131a, Tnrc6a, Slc38a9, Vmn2r12, Ap1g1, Parl, Myo1a, AV051173, Adamts8, Fmc1, Arhgap39, Fetub,
Btbd3, Cnpy2, Mlst8, Nrep, Krtap6-3, Mir339, Sfrp4, Msi2, Slc61a1, Pla2g10os, Ss18l2, 2610206C17Rik, Plec, Evi5, Eif4ebp1, Spef1l, Pcdhga12, Tex44, Tmem175, Nudt12, Grhl3, Arl16, Nexn, Cdc42se1, Klk5,
L1td1, Agrp, Morrbid, Armc5, Aldh6a1, Mir5126, Gpat4, Col5a3, Arrdc3, Eya4, Phlpp1, Atp6v1h, Zbtb45, Aloxe3, Snhg15, E230016M11Rik, Erlin2, Pou5f1-rs4, Timm13, Sema4b, Nop2, Tmsb4x, Mir5129, Arl11, Psma5,
Nemp1, Polr3d, Elmo3, Gm4285, Wsb1, Tpm4, Scrt1, Bbln, Slc19a2, Snx6, Txndc12, Nf2, Nars1, Tgif1, Gabbr1, Gm10684, Ccdc40, Shc4, Dysf, Dok2, Drc3, Fbrsl1, Flnc, Hnrnpul1, Snora2b,
Klc2, Clk1, Sod1, Fam117a, Abcc5, Secisbp2, Hspd1, Ndfip2, Mrpl1, Wbp2, Cysltr1, Plekhh3, Fdps, Mrm2, D030047H15Rik, Mapk6, Snhg11, Snora17, Med25, Lrp8, Ppib, Upk3b, Zfp696, Elf1, Slc7a11,
Ammecr1l, Gm10433, Vps28, Cfap418, Dcph1, Cavin3, H2-DMa, Kis2, Aspa, Rlbp1, Pcgf2, Or51f1, Nfat5, Nmrk1, Cdh10, Gak, 2310002L09Rik, Tafa2, Traf4, Ndufs7, Clic4, Myb, Actrt3, Tmc8, Mir320,
Bbs12, 4632427E13Rik, Maff, Cd7, Gm11627, Dcaf17, 2610316D01Rik, Hfe, Zdhhc17, Crmp1, Ldlrad3, Bahcc1, B3GNT1, Rab11a, Ccnk, Ntn3, Pdgfc, Bola1, Timm10, Kbtbd7, Rbm28, Psma3, Ifne, Vrk3, Kif5b,
Hsh2d, Mlec, Zfp428, Cfap43, Drd3, Zfp963, Xrcc4, Gm20125, Mir1983, Tars1, Ptges3, Hba-x, Pcdh7, Pus10, C330013E15Rik, Actr1a, Ndst1, Gtf2h1, Tmx2, Sntb2, Socs1, Cyp2b23, Ddx3x, Abcb6, Rlim,
Klf7, Dnajc28, Ube2v1, Shroom3, Cep76, Ldb3, Dok1, Rbbp7, Lta4h, Qsox1, Tbc1d16, Acss2, Atp6v1b2, Gsta4, Slc30a7, Zfp790, Mir1897, Kcnrg, Fth1, Lama5, Lratd1, Dnajb5, Tmem9b, Mrpl27, Atg9a,
4933433G15Rik, Snd1, Mrgbp, Ninj2, Extl2, Slc35f6, Rasal1, Gng2, Dnajc12, Acss1, Arhgdia, Ctsb, Thoc2, Bach1, Fgf11, Oaf, G630025P09Rik, 9330159M07Rik, Reg3b, Slc46a3, Prkaa1, Mdc1, Smim3, Or6c1, Ocrl,
Prr13, Mapk1, Fuz, Znhit6, Sgpp2
